Organism: Rattus norvegicus
Source: Alliance of Genome Resources disease annotations
Evidence codes: IEA electronic annotation

Associated genes (1):
- Cox4i1 (cytochrome c oxidase subunit 4i1): implicated via orthology, IEA based on COX4I1 (Hsa)

Disease: mitochondrial complex IV deficiency nuclear type 16
A COX deficiency, benign infantile mitochondrial myopathy that has material basis in homozygous mutation in the COX4I1 gene on chromosome 16q24.1.
Identifier: DOID:0070501
Synonyms: COX4I1-RELATED CONDITION; MC4DN16
Parent terms: is a autosomal recessive disease; is a COX deficiency, benign infantile mitochondrial myopathy
